Organism: Mus musculus
Source: singleCellBase
Tissue: Brain

Markers, PMID 32221280 (2):
Mgp, Myl9

Markers, PMID 32650816 (1):
Col1a2

Cell type: Vascular cells, Brain
Papers: Human iPSC-derived mature microglia retain their identity and functionally integrate in the chimeric Mouse brain | DISC:a highly scalable and accurate inference of gene expression and structure for single-cell transcriptomes using semi-supervised deep learning
